Organism: Gallus gallus
Source: Gene Ontology annotations
Aspect: molecular function
Evidence codes: IEA electronic annotation; ISS sequence or structural similarity

Genes annotated directly (2):
- MRE11 (MRE11 homolog, double strand break repair nuclease): enables, IEA; ISS
- RAD50 (RAD50 double strand break repair protein): contributes to, IEA

Genes annotated directly: enables, IEA (10):
- ERI1 (exoribonuclease 1)
- WRN (Werner syndrome RecQ like helicase)
- POLG (DNA polymerase gamma, catalytic subunit)
- EXD1
- EXD2
- APLF (aprataxin and PNKP like factor)
- REXO4
- REXO2
- EXOSC10 (exosome component 10)
- EXD3

Further genes annotated to more specific terms (32):
A0A8V0WZG9, AEN, CNOT1, CNOT6, CNOT6L, CNOT7, CNOT8, DIS3, DIS3L, DIS3L2, ERI2, ERI3, ISG20L2, MYG1, NME5, NME7, NME8, NOCT, PAN2, PAN3, PARN, PDE12, PNLDC1, PNPT1, POLE,
POLRMT, RAD9A, RAD9B, SUPV3L1, TATDN1, TOE1, USB1

GO term: 3'-5' exonuclease activity
Catalysis of the hydrolysis of ester linkages within nucleic acids by removing nucleotide residues from the 3' end.
Identifier: GO:0008408
Synonyms: 3'-5'-exonuclease activity
Parent terms: is a exonuclease activity
Child terms with annotated genes: 3'-5'-RNA exonuclease activity (28); 3'-5'-DNA exonuclease activity (12)
